H2L.pa
Caenorhabditis elegans, Alliance of Genome Resources curated wild-type expression

Anterior daughter cell of H2L.p, fuses into postembryonic large hypodermal syncytium hyp7.

Identifier: WBbt:0004642
Parent terms: is a hyp7 precursor cell

Genes expressed here (1):
- lon-3 (Cuticle collagen lon-3): (Nematoda Life Stage, in situ reporter) PMID:12019225
